# pyruvate transmembrane transporter activity

Organism: Caenorhabditis elegans
Source: Gene Ontology annotations
Aspect: molecular function
Evidence codes: IBA biological aspect of ancestor

Enables the transfer of pyruvate, 2-oxopropanoate, from one side of a membrane to the other.

Genes annotated directly (2):
- mpc-1 (putative mitochondrial pyruvate carrier 1): enables, IBA
- mpc-2 (putative mitochondrial pyruvate carrier 2): enables, IBA

Identifier: GO:0050833
Parent terms: is a monocarboxylic acid transmembrane transporter activity
